Echovirus E3 VP1
Homo sapiens, Enrichr library Virus-Host PPI P-HIPSTer 2020

Set type: human proteins that interact, or are predicted to interact, with a virus or viral protein
Resource: http://phipster.org/

Genes (52):
TAPBP, YWHAB, GRB2, C2, CFHR2, VARS1, SVEP1, CD46, CFHR3, SEZ6L2, GSK3B, FASLG, NME8, CFHR4, CSMD1, C4BPB, BAG3, FBLN7, CSMD2, LILRB1, CSMD3, YWHAE, ICAM1, YWHAG, YWHAH,
NPM1, CSNK2A1, STAT1, BRCA1, SFN, LILRB2, CFH, EP300, CDK2, VCAM1, CFHR1, PFAS, YWHAQ, SRC, SRPK2, FN1, UBC, CD8A, ATM, SELP, DIAPH1, CD55, SUSD4, YWHAZ, CFHR5,
STAT3, GABBR1
